Organism: Homo sapiens
Source: Rat Genome Database disease ontology annotations
Evidence codes: IAGP association of genotype and phenotype

Genes annotated directly (1):
- IER3IP1 (immediate early response 3 interacting protein 1): IAGP from OMIM; IAGP from ClinVar PMID:21835305; IAGP from ClinVar PMID:24138066; 1 more

Disease: microcephaly, epilepsy, and diabetes syndrome 1
A microcephaly, epilepsy, and diabetes syndrome that has material basis in homozygous or compound heterozygous mutation in the IER3IP1 gene on chromosome 18q21.
Identifier: DOID:0070830
Synonyms: IER3IP1-RELATED CONDITION; MEDS1
Parent terms: is a microcephaly, epilepsy, and diabetes syndrome
